ROCK1 (Homo sapiens): relations recorded in MSigDB transcription factor motif sets

ROCK1 has its expression controlled by ETS1; FOXO4; IRF1; IRF2; MAZ; MYB; MYOD1; NHLH1; PAX4; REPIN1; SMAD1; SPI1; TCF3; TFAP2C; VDR; ZEB1.